SKNBE2 AUTONOMIC GANGLIA
Homo sapiens, Enrichr library Cancer Cell Line Encyclopedia

Set type: genes highly expressed in a cancer cell line relative to other lines
Resource: https://portals.broadinstitute.org/ccle/home

Genes (302):
XPR1 POPDC2 RGS5 TMEM204 VIP SHC3 NPY2R LOC400238 LOC100507194 RPS6KA6 PLCXD3 COL6A6 NXPH1 CNTN1 DNM3OS SHF DPYSL4 GNG3 GAL3ST3 ST8SIA2 PDZD4 RAB3C THSD7A C1orf21 CRYGD
RBM20 SNAI1 PAK5 SNAP91 RIMS4 FIMP1 TRIM67 FXYD6 RAB39A TDRD1 MEGF11 ADAMTS17 GPR19 CDH24 PROX1 JPH4 ARHGDIG FEV POPDC1-AS1 LGR5 NPY APLNR PURG ADGRB3 DOK4
CRMP1 CPLX1 LOC100506258 HAND2-AS1 PDE2A SLC7A14 PAQR8 FAM163A CCDC136 RD3 PCDHB9 RIPPLY2 RET STMN4 ATP1A3 SRRM4 TBX20 CADPS PHOX2A KCNC1 SYNPO2 NTRK1 RASL10B LOC100379224 FAM110D
PCDH17 TEX13B SCN3B INSM2 HAND1 SCARF2 ATRNL1 SCG3 SEMA6D WDR86 CNTFR MTCL3 COLEC11 LINC00574 TAGLN3 ADAMTS19 RPH3A FABP6 ADAM22 CRABP1 TCEAL7 NHEG1 GFRA2 ISLR2 LOC286467
SCRT1 PRIMA1 NRXN2 GRIA2 DPF1 ASTN2 RORB LOC400891 NNAT NRSN1 ACTL6B PEG3-AS1 VGF LOC100652996 GUCY1A1 TPTE2P6 KIDINS220 SHISA3 HAPLN2 ZNF135 ARVCF ALK CLVS2 LOC100507575 LOC283731
DOK6 CORIN MFAP4 LRRC7 DNAJB5 FAM167A CCDC177 C11orf96 CHGA LOC100507410 FAM43B FAM222A LRRTM2 RBFOX3 NACAD NUDT10 OPN1SW LIX1 RNF112 GALNT13 PTGER2 RALGDS SRSF12 ZNF660 FAM124A
PLPPR5 P2RX3 AACSP1 LDHAL6A ATCAY SIX3 HAND2 BOC TTBK1 PALM2AKAP2 PRPH GABRB3 OPRM1 LOC728052 LAMP5 STOX2 RP1-177G6.2 EMILIN1 UNC5C ZNF536 ADCYAP1R1 TH ARK2C CAMKV UNC79
KCNV2 CYGB LOC285878 FAM13C CAMK4 LOC401176 SOX11 BMPR1B CEP68 TVP23A KIF26A TMEM169 ELAVL4 ARC PDIA2 RTL5 SKIDA1 LOC400692 TLX2 GPAM CUX2 PHOX2B PLCD4 NFATC4 LOC100505576
SMAD9 FLJ45983 NLGN4Y GAP43 MAB21L2 SLC6A2 TMEM108 RNF150 SLC10A4 ROR2 SHD NEFM FBXO8 KCNH2 MARCHF11 TMOD1 PTPRR PHYHIPL TTC9B GNAO1 NSG1 HS3ST5 PPEF1 CNTN4 HDX
PCBP3 TMOD2 STMN2 DGKI DCHS1 MYT1L MEX3A TMEM145 TMEM119 KCNJ8 APBA2 RTN1 TFAP2B PRRT2 SCGN LOC90834 DLK1 SORCS1 TENM4 CSRNP3 PLXNA4 ST6GAL2 LRRN3 ZSCAN2 SLC4A8
ABCD2 CEP44 OPRD1 HPCAL4 DDX25 UNC5A RIMBP2 TRIM46 CACNA2D2 GLT1D1 KCNT2 FRZB LINGO1 EML5 ESRRG DCX MAB21L1 GDAP1L1 PCDHB4 PLPPR4 XK NAALAD2 NMNAT2 KCNIP4 LOC157627
FREM1 MYCN CHRM2 ELAVL3 LRRTM1 DACT3 IGSF9B LINGO2 RASL11B SYN2 CACNA1B MYCNOS C7 PCDHAC2 LOC284385 PCDHGC3 DPT NBEA NSG2 IL11RA HS3ST2 ZSCAN12 TMEM35A CHST8 SLIT3
B4GALNT4 CTNNA2
